# mitochondrial membrane (GO:0031966)

Organism: Homo sapiens
Source: miEAA, GO Annotations indirect mature

microRNAs (894):
hsa-let-7a-5p hsa-let-7b-5p hsa-let-7c-5p hsa-let-7d-5p hsa-let-7e-5p hsa-let-7f-5p hsa-let-7g-5p hsa-let-7i-5p hsa-miR-1-3p hsa-miR-100-3p hsa-miR-100-5p hsa-miR-101-3p hsa-miR-103a-2-5p hsa-miR-103a-3p hsa-miR-106a-3p hsa-miR-106a-5p hsa-miR-106b-5p hsa-miR-10a-5p hsa-miR-10b-5p hsa-miR-1178-5p hsa-miR-1182 hsa-miR-1207-5p hsa-miR-122-5p hsa-miR-1224-3p hsa-miR-1224-5p
hsa-miR-1225-3p hsa-miR-1226-3p hsa-miR-1226-5p hsa-miR-1227-3p hsa-miR-1228-3p hsa-miR-1228-5p hsa-miR-122b-3p hsa-miR-122b-5p hsa-miR-1233-3p hsa-miR-1234-3p hsa-miR-1238-3p hsa-miR-124-3p hsa-miR-1247-3p hsa-miR-1249-5p hsa-miR-1250-3p hsa-miR-1251-3p hsa-miR-1252-3p hsa-miR-1253 hsa-miR-1257 hsa-miR-125a-3p hsa-miR-125a-5p hsa-miR-125b-5p hsa-miR-1264 hsa-miR-1268a hsa-miR-1268b
hsa-miR-1270 hsa-miR-1272 hsa-miR-1277-5p hsa-miR-1279 hsa-miR-128-3p hsa-miR-1288-5p hsa-miR-1289 hsa-miR-129-5p hsa-miR-1293 hsa-miR-1298-3p hsa-miR-1298-5p hsa-miR-1301-3p hsa-miR-1301-5p hsa-miR-1303 hsa-miR-1304-3p hsa-miR-1304-5p hsa-miR-1305 hsa-miR-1307-3p hsa-miR-130a-3p hsa-miR-130b-3p hsa-miR-130b-5p hsa-miR-132-3p hsa-miR-1321 hsa-miR-1322 hsa-miR-1323
hsa-miR-1324 hsa-miR-133a-5p hsa-miR-134-3p hsa-miR-1343-3p hsa-miR-136-5p hsa-miR-138-1-3p hsa-miR-138-2-3p hsa-miR-140-3p hsa-miR-140-5p hsa-miR-141-3p hsa-miR-142-3p hsa-miR-143-3p hsa-miR-143-5p hsa-miR-144-3p hsa-miR-145-5p hsa-miR-1468-3p hsa-miR-1468-5p hsa-miR-146a-5p hsa-miR-147a hsa-miR-148a-3p hsa-miR-148b-3p hsa-miR-149-3p hsa-miR-149-5p hsa-miR-150-5p hsa-miR-151a-5p
hsa-miR-151b hsa-miR-153-5p hsa-miR-154-5p hsa-miR-155-3p hsa-miR-155-5p hsa-miR-15a-5p hsa-miR-15b-5p hsa-miR-16-5p hsa-miR-17-5p hsa-miR-181a-5p hsa-miR-181b-5p hsa-miR-181c-5p hsa-miR-181d-5p hsa-miR-185-3p hsa-miR-185-5p hsa-miR-186-3p hsa-miR-186-5p hsa-miR-187-5p hsa-miR-188-3p hsa-miR-18a-5p hsa-miR-18b-5p hsa-miR-1908-5p hsa-miR-190a-3p hsa-miR-1910-3p hsa-miR-1913
hsa-miR-1914-3p hsa-miR-1915-5p hsa-miR-192-3p hsa-miR-192-5p hsa-miR-193a-5p hsa-miR-193b-3p hsa-miR-193b-5p hsa-miR-194-3p hsa-miR-195-5p hsa-miR-196a-5p hsa-miR-197-3p hsa-miR-197-5p hsa-miR-1972 hsa-miR-1976 hsa-miR-198 hsa-miR-19a-3p hsa-miR-19a-5p hsa-miR-19b-1-5p hsa-miR-19b-2-5p hsa-miR-19b-3p hsa-miR-200a-3p hsa-miR-200b-3p hsa-miR-200c-3p hsa-miR-202-3p hsa-miR-203a-3p
hsa-miR-203b-3p hsa-miR-204-3p hsa-miR-204-5p hsa-miR-205-3p hsa-miR-205-5p hsa-miR-2052 hsa-miR-20a-5p hsa-miR-20b-5p hsa-miR-21-3p hsa-miR-21-5p hsa-miR-210-3p hsa-miR-211-3p hsa-miR-211-5p hsa-miR-2113 hsa-miR-2116-5p hsa-miR-215-5p hsa-miR-216a-3p hsa-miR-216b-5p hsa-miR-218-1-3p hsa-miR-218-5p hsa-miR-22-5p hsa-miR-221-3p hsa-miR-221-5p hsa-miR-222-3p hsa-miR-222-5p
hsa-miR-223-5p hsa-miR-224-3p hsa-miR-2276-3p hsa-miR-2278 hsa-miR-2355-3p hsa-miR-2392 hsa-miR-23a-3p hsa-miR-23a-5p hsa-miR-23b-5p hsa-miR-24-3p hsa-miR-2467-3p hsa-miR-2467-5p hsa-miR-25-3p hsa-miR-2681-5p hsa-miR-2682-3p hsa-miR-26a-5p hsa-miR-26b-3p hsa-miR-26b-5p hsa-miR-27a-3p hsa-miR-27b-3p hsa-miR-2909 hsa-miR-296-5p hsa-miR-29a-3p hsa-miR-301a-3p hsa-miR-301b-3p
hsa-miR-302a-3p hsa-miR-302b-3p hsa-miR-302c-3p hsa-miR-302d-3p hsa-miR-302e hsa-miR-30a-3p hsa-miR-30a-5p hsa-miR-30c-1-3p hsa-miR-30c-2-3p hsa-miR-30c-5p hsa-miR-30d-3p hsa-miR-30e-3p hsa-miR-30e-5p hsa-miR-31-3p hsa-miR-31-5p hsa-miR-3115 hsa-miR-3117-5p hsa-miR-3122 hsa-miR-3126-3p hsa-miR-3126-5p hsa-miR-3127-5p hsa-miR-3129-3p hsa-miR-3132 hsa-miR-3135b hsa-miR-3136-3p
hsa-miR-3141 hsa-miR-3144-5p hsa-miR-3148 hsa-miR-3150b-3p hsa-miR-3152-5p hsa-miR-3153 hsa-miR-3155a hsa-miR-3155b hsa-miR-3160-3p hsa-miR-3161 hsa-miR-3162-5p hsa-miR-3170 hsa-miR-3174 hsa-miR-3176 hsa-miR-3177-5p hsa-miR-3180 hsa-miR-3180-3p hsa-miR-3184-3p hsa-miR-3184-5p hsa-miR-3185 hsa-miR-3187-3p hsa-miR-3188 hsa-miR-3190-3p hsa-miR-3190-5p hsa-miR-3191-3p
hsa-miR-3192-5p hsa-miR-3194-3p hsa-miR-3194-5p hsa-miR-3196 hsa-miR-3198 hsa-miR-3199 hsa-miR-32-5p hsa-miR-3202 hsa-miR-320a-3p hsa-miR-320b hsa-miR-320c hsa-miR-324-3p hsa-miR-324-5p hsa-miR-328-3p hsa-miR-329-3p hsa-miR-331-3p hsa-miR-335-3p hsa-miR-335-5p hsa-miR-338-3p hsa-miR-339-3p hsa-miR-33a-3p hsa-miR-33b-3p hsa-miR-340-3p hsa-miR-342-3p hsa-miR-34a-5p
hsa-miR-3529-5p hsa-miR-3606-3p hsa-miR-3609 hsa-miR-361-5p hsa-miR-3611 hsa-miR-3613-3p hsa-miR-3616-5p hsa-miR-3617-5p hsa-miR-362-3p hsa-miR-362-5p hsa-miR-3620-3p hsa-miR-3622a-3p hsa-miR-3622b-3p hsa-miR-363-3p hsa-miR-363-5p hsa-miR-3646 hsa-miR-3649 hsa-miR-3652 hsa-miR-365a-5p hsa-miR-365b-5p hsa-miR-3660 hsa-miR-3662 hsa-miR-3663-5p hsa-miR-3665 hsa-miR-3666
hsa-miR-367-3p hsa-miR-3672 hsa-miR-3675-3p hsa-miR-3679-3p hsa-miR-3681-3p hsa-miR-3682-3p hsa-miR-3686 hsa-miR-3689d hsa-miR-369-3p hsa-miR-3691-3p hsa-miR-3713 hsa-miR-3714 hsa-miR-371a-5p hsa-miR-371b-5p hsa-miR-372-3p hsa-miR-372-5p hsa-miR-373-3p hsa-miR-373-5p hsa-miR-374a-5p hsa-miR-374b-5p hsa-miR-374c-5p hsa-miR-375-3p hsa-miR-376a-3p hsa-miR-376b-3p hsa-miR-377-3p
hsa-miR-377-5p hsa-miR-378a-3p hsa-miR-378a-5p hsa-miR-379-3p hsa-miR-379-5p hsa-miR-382-5p hsa-miR-3909 hsa-miR-3913-5p hsa-miR-3914 hsa-miR-3918 hsa-miR-3922-3p hsa-miR-3926 hsa-miR-3927-3p hsa-miR-3929 hsa-miR-3934-5p hsa-miR-3936 hsa-miR-3940-5p hsa-miR-3941 hsa-miR-3975 hsa-miR-3978 hsa-miR-409-3p hsa-miR-410-3p hsa-miR-411-3p hsa-miR-411-5p hsa-miR-412-3p
hsa-miR-423-5p hsa-miR-424-5p hsa-miR-4251 hsa-miR-4256 hsa-miR-4257 hsa-miR-4263 hsa-miR-4270 hsa-miR-4279 hsa-miR-4280 hsa-miR-4284 hsa-miR-429 hsa-miR-4291 hsa-miR-4293 hsa-miR-4294 hsa-miR-4295 hsa-miR-4303 hsa-miR-4306 hsa-miR-4307 hsa-miR-4309 hsa-miR-431-5p hsa-miR-4312 hsa-miR-4313 hsa-miR-4314 hsa-miR-432-3p hsa-miR-432-5p
hsa-miR-4326 hsa-miR-4328 hsa-miR-4329 hsa-miR-4330 hsa-miR-4421 hsa-miR-4423-5p hsa-miR-4424 hsa-miR-4427 hsa-miR-4428 hsa-miR-4430 hsa-miR-4433a-3p hsa-miR-4433a-5p hsa-miR-4435 hsa-miR-4436b-5p hsa-miR-4441 hsa-miR-4442 hsa-miR-4443 hsa-miR-4451 hsa-miR-4454 hsa-miR-4458 hsa-miR-4467 hsa-miR-4468 hsa-miR-4474-3p hsa-miR-4476 hsa-miR-4478
hsa-miR-4480 hsa-miR-4483 hsa-miR-4485-5p hsa-miR-4487 hsa-miR-4490 hsa-miR-4494 hsa-miR-449b-3p hsa-miR-4500 hsa-miR-4502 hsa-miR-4503 hsa-miR-4507 hsa-miR-450a-1-3p hsa-miR-4510 hsa-miR-4512 hsa-miR-4514 hsa-miR-452-3p hsa-miR-452-5p hsa-miR-4524a-3p hsa-miR-4524b-3p hsa-miR-4526 hsa-miR-4528 hsa-miR-4530 hsa-miR-4533 hsa-miR-4534 hsa-miR-4536-5p
hsa-miR-4537 hsa-miR-454-3p hsa-miR-4540 hsa-miR-455-3p hsa-miR-455-5p hsa-miR-4635 hsa-miR-4638-5p hsa-miR-4639-3p hsa-miR-4639-5p hsa-miR-4644 hsa-miR-4645-3p hsa-miR-4646-5p hsa-miR-4650-3p hsa-miR-4650-5p hsa-miR-4651 hsa-miR-4652-5p hsa-miR-466 hsa-miR-4662a-5p hsa-miR-4667-5p hsa-miR-4668-5p hsa-miR-4670-3p hsa-miR-4672 hsa-miR-4676-3p hsa-miR-4676-5p hsa-miR-4677-5p
hsa-miR-4680-5p hsa-miR-4682 hsa-miR-4684-5p hsa-miR-4686 hsa-miR-4691-3p hsa-miR-4691-5p hsa-miR-4692 hsa-miR-4693-5p hsa-miR-4695-5p hsa-miR-4699-3p hsa-miR-4700-5p hsa-miR-4701-5p hsa-miR-4704-3p hsa-miR-4705 hsa-miR-4708-5p hsa-miR-4711-5p hsa-miR-4712-3p hsa-miR-4715-3p hsa-miR-4715-5p hsa-miR-4716-5p hsa-miR-4719 hsa-miR-4720-3p hsa-miR-4722-3p hsa-miR-4727-5p hsa-miR-4728-5p
hsa-miR-4730 hsa-miR-4731-5p hsa-miR-4735-3p hsa-miR-4735-5p hsa-miR-4738-3p hsa-miR-4739 hsa-miR-4740-3p hsa-miR-4742-3p hsa-miR-4750-3p hsa-miR-4751 hsa-miR-4753-3p hsa-miR-4755-3p hsa-miR-4756-5p hsa-miR-4762-3p hsa-miR-4763-3p hsa-miR-4763-5p hsa-miR-4768-5p hsa-miR-4769-5p hsa-miR-4770 hsa-miR-4772-3p hsa-miR-4775 hsa-miR-4778-3p hsa-miR-4778-5p hsa-miR-4779 hsa-miR-4781-3p
hsa-miR-4784 hsa-miR-4786-3p hsa-miR-4786-5p hsa-miR-4789-3p hsa-miR-4789-5p hsa-miR-4793-5p hsa-miR-4794 hsa-miR-4795-5p hsa-miR-4796-3p hsa-miR-4799-5p hsa-miR-4804-3p hsa-miR-483-5p hsa-miR-484 hsa-miR-485-5p hsa-miR-495-3p hsa-miR-497-5p hsa-miR-498-5p hsa-miR-499a-3p hsa-miR-499b-3p hsa-miR-499b-5p hsa-miR-5001-3p hsa-miR-5002-5p hsa-miR-5003-3p hsa-miR-5004-5p hsa-miR-500b-5p
hsa-miR-501-5p hsa-miR-5011-5p hsa-miR-502-5p hsa-miR-503-5p hsa-miR-504-3p hsa-miR-505-5p hsa-miR-5089-5p hsa-miR-5093 hsa-miR-510-3p hsa-miR-511-3p hsa-miR-511-5p hsa-miR-512-3p hsa-miR-513a-3p hsa-miR-513a-5p hsa-miR-513c-3p hsa-miR-515-3p hsa-miR-515-5p hsa-miR-5186 hsa-miR-5189-3p hsa-miR-5190 hsa-miR-5192 hsa-miR-5194 hsa-miR-5196-3p hsa-miR-5197-3p hsa-miR-5197-5p
hsa-miR-519a-3p hsa-miR-519b-3p hsa-miR-519c-3p hsa-miR-519d-3p hsa-miR-519d-5p hsa-miR-519e-3p hsa-miR-519e-5p hsa-miR-520a-3p hsa-miR-520b-3p hsa-miR-520c-3p hsa-miR-520d-3p hsa-miR-520e-3p hsa-miR-520f-5p hsa-miR-520g-3p hsa-miR-520h hsa-miR-522-3p hsa-miR-526b-3p hsa-miR-526b-5p hsa-miR-544a hsa-miR-545-3p hsa-miR-545-5p hsa-miR-548a-5p hsa-miR-548aa hsa-miR-548ab hsa-miR-548ad-5p
hsa-miR-548ae-5p hsa-miR-548ah-5p hsa-miR-548aj-5p hsa-miR-548ak hsa-miR-548am-5p hsa-miR-548ao-5p hsa-miR-548ap-3p hsa-miR-548ap-5p hsa-miR-548aq-5p hsa-miR-548ar-5p hsa-miR-548as-5p hsa-miR-548au-5p hsa-miR-548av-3p hsa-miR-548aw hsa-miR-548ax hsa-miR-548ay-5p hsa-miR-548az-5p hsa-miR-548b-5p hsa-miR-548bb-5p hsa-miR-548c-5p hsa-miR-548d-5p hsa-miR-548f-5p hsa-miR-548g-3p hsa-miR-548g-5p hsa-miR-548h-5p
hsa-miR-548i hsa-miR-548j-5p hsa-miR-548l hsa-miR-548n hsa-miR-548o-3p hsa-miR-548o-5p hsa-miR-548s hsa-miR-548t-3p hsa-miR-548t-5p hsa-miR-548v hsa-miR-548w hsa-miR-548x-5p hsa-miR-548y hsa-miR-551b-5p hsa-miR-552-3p hsa-miR-552-5p hsa-miR-5571-5p hsa-miR-5579-5p hsa-miR-558 hsa-miR-5580-3p hsa-miR-5583-3p hsa-miR-5583-5p hsa-miR-5584-5p hsa-miR-5587-5p hsa-miR-5588-3p
hsa-miR-5589-3p hsa-miR-5589-5p hsa-miR-559 hsa-miR-562 hsa-miR-568 hsa-miR-5688 hsa-miR-5692b hsa-miR-5692c hsa-miR-5693 hsa-miR-5694 hsa-miR-5695 hsa-miR-5698 hsa-miR-5699-3p hsa-miR-5700 hsa-miR-571 hsa-miR-573 hsa-miR-574-5p hsa-miR-575 hsa-miR-576-5p hsa-miR-577 hsa-miR-578 hsa-miR-580-3p hsa-miR-582-3p hsa-miR-582-5p hsa-miR-583
hsa-miR-585-3p hsa-miR-588 hsa-miR-589-3p hsa-miR-590-3p hsa-miR-591 hsa-miR-593-5p hsa-miR-602 hsa-miR-603 hsa-miR-6071 hsa-miR-6072 hsa-miR-6073 hsa-miR-6075 hsa-miR-6077 hsa-miR-6079 hsa-miR-608 hsa-miR-6086 hsa-miR-6088 hsa-miR-610 hsa-miR-6124 hsa-miR-6127 hsa-miR-6129 hsa-miR-6130 hsa-miR-6131 hsa-miR-6132 hsa-miR-6133
hsa-miR-6134 hsa-miR-615-3p hsa-miR-615-5p hsa-miR-616-5p hsa-miR-619-3p hsa-miR-619-5p hsa-miR-627-3p hsa-miR-629-3p hsa-miR-634 hsa-miR-636 hsa-miR-637 hsa-miR-640 hsa-miR-641 hsa-miR-642a-3p hsa-miR-642b-3p hsa-miR-6499-3p hsa-miR-6501-5p hsa-miR-6502-5p hsa-miR-6504-3p hsa-miR-6505-5p hsa-miR-6506-5p hsa-miR-6508-5p hsa-miR-6509-3p hsa-miR-651-3p hsa-miR-6511a-5p
hsa-miR-6513-5p hsa-miR-6514-5p hsa-miR-6515-5p hsa-miR-6516-3p hsa-miR-6516-5p hsa-miR-652-3p hsa-miR-655-3p hsa-miR-655-5p hsa-miR-656-3p hsa-miR-656-5p hsa-miR-659-3p hsa-miR-660-3p hsa-miR-663a hsa-miR-663b hsa-miR-664a-5p hsa-miR-665 hsa-miR-670-3p hsa-miR-671-5p hsa-miR-6715b-3p hsa-miR-6716-5p hsa-miR-6722-5p hsa-miR-6727-3p hsa-miR-6728-3p hsa-miR-6730-5p hsa-miR-6733-5p
hsa-miR-6734-5p hsa-miR-6736-3p hsa-miR-6738-3p hsa-miR-6738-5p hsa-miR-6739-5p hsa-miR-6740-3p hsa-miR-6741-3p hsa-miR-6741-5p hsa-miR-6742-3p hsa-miR-6745 hsa-miR-6747-3p hsa-miR-6749-3p hsa-miR-6750-3p hsa-miR-6750-5p hsa-miR-6752-3p hsa-miR-6753-3p hsa-miR-6754-3p hsa-miR-6754-5p hsa-miR-6755-5p hsa-miR-6756-3p hsa-miR-6758-5p hsa-miR-676-3p hsa-miR-6761-5p hsa-miR-6765-3p hsa-miR-6765-5p
hsa-miR-6768-5p hsa-miR-6770-3p hsa-miR-6770-5p hsa-miR-6778-3p hsa-miR-6780a-3p hsa-miR-6781-3p hsa-miR-6782-5p hsa-miR-6783-3p hsa-miR-6785-5p hsa-miR-6787-3p hsa-miR-6787-5p hsa-miR-6788-5p hsa-miR-6789-3p hsa-miR-6790-3p hsa-miR-6791-3p hsa-miR-6792-3p hsa-miR-6792-5p hsa-miR-6794-3p hsa-miR-6796-3p hsa-miR-6797-5p hsa-miR-6799-5p hsa-miR-6801-5p hsa-miR-6802-3p hsa-miR-6807-5p hsa-miR-6809-5p
hsa-miR-6810-5p hsa-miR-6814-5p hsa-miR-6816-5p hsa-miR-6819-3p hsa-miR-6821-3p hsa-miR-6822-5p hsa-miR-6825-5p hsa-miR-6827-3p hsa-miR-6828-3p hsa-miR-6829-3p hsa-miR-6831-5p hsa-miR-6832-3p hsa-miR-6832-5p hsa-miR-6833-3p hsa-miR-6834-5p hsa-miR-6836-3p hsa-miR-6836-5p hsa-miR-6837-3p hsa-miR-6838-3p hsa-miR-6838-5p hsa-miR-6839-3p hsa-miR-6840-3p hsa-miR-6843-3p hsa-miR-6847-3p hsa-miR-6847-5p
hsa-miR-6848-3p hsa-miR-6849-3p hsa-miR-6851-5p hsa-miR-6852-3p hsa-miR-6852-5p hsa-miR-6855-5p hsa-miR-6856-5p hsa-miR-6858-3p hsa-miR-6864-3p hsa-miR-6865-3p hsa-miR-6867-5p hsa-miR-6870-3p hsa-miR-6873-5p hsa-miR-6875-3p hsa-miR-6875-5p hsa-miR-6876-5p hsa-miR-6877-3p hsa-miR-6881-3p hsa-miR-6883-5p hsa-miR-6884-5p hsa-miR-6890-3p hsa-miR-6890-5p hsa-miR-6891-3p hsa-miR-6894-5p hsa-miR-7-5p
hsa-miR-708-3p hsa-miR-7106-5p hsa-miR-7107-3p hsa-miR-7107-5p hsa-miR-7108-5p hsa-miR-7111-3p hsa-miR-7112-3p hsa-miR-7113-3p hsa-miR-7114-5p hsa-miR-7151-3p hsa-miR-7154-3p hsa-miR-7155-3p hsa-miR-7155-5p hsa-miR-7156-3p hsa-miR-7158-3p hsa-miR-7158-5p hsa-miR-7162-3p hsa-miR-744-3p hsa-miR-744-5p hsa-miR-758-3p hsa-miR-760 hsa-miR-764 hsa-miR-765 hsa-miR-766-5p hsa-miR-767-3p
hsa-miR-769-5p hsa-miR-7704 hsa-miR-7844-5p hsa-miR-7847-3p hsa-miR-7851-3p hsa-miR-7852-3p hsa-miR-8052 hsa-miR-8055 hsa-miR-8064 hsa-miR-8065 hsa-miR-8066 hsa-miR-8067 hsa-miR-8073 hsa-miR-8077 hsa-miR-8080 hsa-miR-8082 hsa-miR-8088 hsa-miR-8089 hsa-miR-8485 hsa-miR-873-5p hsa-miR-877-5p hsa-miR-887-5p hsa-miR-888-5p hsa-miR-889-5p hsa-miR-891a-3p
hsa-miR-891b hsa-miR-892a hsa-miR-892c-3p hsa-miR-9-3p hsa-miR-9-5p hsa-miR-921 hsa-miR-922 hsa-miR-92a-3p hsa-miR-92b-3p hsa-miR-93-3p hsa-miR-93-5p hsa-miR-933 hsa-miR-939-3p hsa-miR-942-5p hsa-miR-943 hsa-miR-9500 hsa-miR-96-5p hsa-miR-98-5p hsa-miR-99a-5p
